Calyx
Homo sapiens, Enrichr library Jensen TISSUES

Set type: genes or proteins expressed in a tissue or cell type
Resource: http://tissues.jensenlab.org/

Genes (10):
- ACSL5 (acyl-CoA synthetase long chain family member 5)
- ACTRT1 (actin related protein T1)
- ACTRT2 (actin related protein T2)
- CACNA1B (calcium voltage-gated channel subunit alpha1 B)
- CALB2 (calbindin 2)
- CCIN (calicin)
- CHRM3 (cholinergic receptor muscarinic 3)
- KCNQ4 (potassium voltage-gated channel subfamily Q member 4)
- LCN1 (lipocalin 1)
- PPP1R12A (protein phosphatase 1 regulatory subunit 12A)
